Set: Burkitt Lymphoma
Species: Homo sapiens
Database: Harmonizome dataset DisGeNET Gene-Disease Associations
Description: A mature B-cell neoplasm of B-cells found in the germinal center. (Human Disease Ontology, DOID_8584)
Link: https://www.disgenet.org/browser/0/1/0/C1368771
Set type: disease
Association: gene-disease associations curated from genetic association studies
Measurement: genetic association by data aggregation from genome-wide association and other genetic association studies

Genes (499):
A4GALT, ABCB1, ABCC1, ABL1, ABL2, ADCYAP1R1, ADGRE2, ADGRE5, AFF1, AGO2, AICDA, AKR1B10, AKT1, ALB, ALOX5, APAF1, APCS, APEX1, APOBEC3C, APP, ARHGAP24, ARID1A, ARR3, ASPG, ATF2,
ATF4, ATM, ATN1, ATP2A3, AUTS2, B2M, BACH2, BAX, BBC3, BCL2, BCL2A1, BCL2L11, BCL2L2, BCL2L2-PABPN1, BCL6, BCL7A, BCL9, BCR, BDNF, BIRC3, BIRC5, BMAL1, BMI1, BMP6, BRAF,
BRCA1, BRD4, BRD8, BTK, C11orf58, C4A, C4B, C4B_2, CA2, CAD, CALCA, CAMK1, CAPG, CASP10, CASP3, CASP9, CASR, CAT, CCL17, CCL20, CCND2, CCND3, CCR2, CCT6B, CD19,
CD22, CD274, CD28, CD36, CD38, CD40, CD40LG, CD44, CD46, CD47, CD58, CD59, CD6, CD69, CD70, CD79A, CD79B, CD81, CDC25C, CDCA7, CDCA7L, CDK2, CDK4, CDK6, CDKN1A,
CDKN1B, CDKN2A, CDKN2B, CENPC, CGB3, CGB5, CGB8, CHAC1, CHGB, CIB1, CKS1B, CLEC4D, CMA1, COG1, COMMD3-BMI1, CR2, CRYZ, CSE1L, CSF2, CSF3, CSF3R, CST3, CXADR, CXCL12, CXCL13,
CXCR4, DAP, DAP3, DCLRE1C, DCTN6, DDIT3, DDT, DDX3X, DHRS9, DLC1, DLEC1, DLL1, DNER, DNMT1, DNMT3B, DOK1, DUSP16, DUSP2, DUSP5, DUT, DYNLL1, E2F1, E2F4, E2F8, EBI3,
EGF, EGFR, ELN, ENO1, ENTPD1, EP300, EPHB2, EPS8, ERBB2, ERN1, ESR2, ETS1, ETV6, EZH2, FANCB, FANCM, FAS, FASLG, FAU, FCER2, FCGR3A, FCGR3B, FCRL5, FGR, FH,
FHIT, FLI1, FLT3, FN1, FOXO1, FOXP1, FTCD, G6PD, GAPDH, GATA2, GATA3, GBA1, GCSAM, GDNF, GH1, GLB1, GLI1, GMNN, GNA13, GPER1, GSK3B, HACE1, HDAC7, HDAC9, HELLS,
HERPUD1, HIF1A, HK2, HLA-A, HLA-C, HLA-DQA1, HLF, HMGA1, HNRNPK, HPGDS, HSP90AA1, HSPA5, ICAM1, ID3, ID4, IDH2, IFI27, IFNA1, IFNA13, IFNAR2, IFNG, IGH, IGK, IGL, IKZF1,
IL10, IL12RB2, IL13, IL13RA2, IL18, IL18R1, IL18RAP, IL1B, IL2, IL21, IL22, IL24, IL2RA, IL4, IL6, IL6ST, ING1, INSR, IRF4, IRF5, ISG20, ITGAL, ITGAX, ITGB2, JAG1,
JAK1, JAK2, JUNB, KAT2A, KIFAP3, KIT, KLF4, KLF6, KLRC4-KLRK1, KLRK1, KMT2A, KMT2D, KRT20, LAMC2, LCN2, LEF1, LGALS1, LGALS4, LGALS9, LIG4, LMO2, LMO4, LOC101060233, LOC102723407, LOC102724971,
LONP1, LRPPRC, MAP2K1, MAPK1, MAPK10, MAPK11, MAPK14, MAPK3, MASP2, MAX, MCAT, MCL1, MCM2, MCTS1, MDM2, MDM4, MEF2B, MET, MGMT, MIB1, MICA, MIF, MIXL1, MKI67, MLLT11,
MME, MRGPRF, MS4A1, MSC, MSH3, MST1R, MUM1, MYC, MYCN, NAA15, NAAA, NAB2, NAGLU, NBAS, NCAM1, NFATC2, NFKB1, NFKB2, NFKBIA, NLK, NLRP3, NME1, NOL3, NOP56, NOS1,
NOS2, NOTCH1, NOTCH2, NPC1, NPR2, NQO1, NR0B2, NR1I3, NR3C1, NUAK1, NUCLEOLIN, OPN1MW, OPN1MW2, P2RY8, PAX5, PBK, PBX1, PC, PCBP1, PDGFRA, PDK1, PDLIM7, PHGDH, PIGA, PIK3AP1,
PIK3CA, PIK3CB, PIK3CD, PIK3CG, PIK3R1, PIM1, PIM3, PINX1, PIP4K2A, PLCG2, PLIN2, PLK1, PLK2, PLK3, PMAIP1, PMS2, POLI, POLM, POU2F2, PPP1R13L, PRDM1, PRKAR1A, PRKCA, PRKCB, PRKCD,
PRRT2, PSMA6, PSMB6, PSMB8, PSMD9, PSMG1, PTEN, PTGS2, PTK7, PTPA, PTPN6, PTPRC, PVR, QPCTL, RAB11A, RAF1, RAG1, RANGAP1, RASA1, RASGRP1, RASSF1, RBFOX2, RBL2, RERE, RET,
RGS1, RGS13, RHOA, RHOH, ROS1, RPN1, RPS6, RTEL1, RTL10, RUNX1, SALL3, SAT1, SCN7A, SDC1, SEC14L2, SEC14L3, SELP, SENP1, SERPINA9, SETD2, SH2D1A, SHCBP1, SIRPA, SIRT4, SKP2,
SLC16A1, SLC16A3, SLC16A4, SLC25A20, SLC3A2, SMAD1, SMARCA1, SMARCA4, SMC3, SMO, SMR3A, SMUG1, SOAT1, SOX11, SPAG9, SPG7, SRM, STAT3, STAT6, SYK, TAP1, TAP2, TBC1D9, TCF3, TCF7L1,
TCL1A, TCL1B, TFAP4, TFE3, TFRC, TGFA, TGFB1, TGFBR2, TICAM2, TIMP1, TLR9, TMED7, TMED7-TICAM2, TMEM132D, TNF, TNFRSF13C, TNFRSF6B, TNFRSF8, TNFSF10, TNFSF13B, TNFSF8, TNFSF9, TP53, TP73, TPP2,
TRAF3, TRD, TRIM13, TSC1, TSG101, TUBA1B, TYK2, TYRO3, UCK2, UROD, VAV1, VEGFA, VIM, VPREB1, VPREB3, WDR5, WWP2, XIAP, YY1, ZAP70, ZC3H12D, ZFP36L2, ZNF7, ZNRD2
